Kinase: WNK1 (WNK lysine deficient protein kinase 1)
Species: Homo sapiens
Database: KEA3, PhosphoNetworks.rawKSI library
Content: substrates found on protein microarrays (PhosphoNetworks)

Substrates (45):
PPP2R5D, ACAP2, KCNIP2, CSRP3, EZH1, NUP133, NEUROD1, LUZP1, MAGEB6, TOX, ATF6, NFATC4, MAPK1, RPS6KA2, WDR45B, FGR, CHGB, ZHX1, PGM1, BFAR, MLX, RSBN1, NUAK1, ASAP3, VHL,
PRDX1, EIF4B, TRIP13, GPBP1L1, ANKS1A, ZNF398, TBC1D10B, EXOSC7, MSANTD2, PRKCD, GPATCH2, ACTL6B, HLCS, RBM17, MYRF, RXRG, NEK8, KRR1, SUFU, ZYX
